Organism: Xenopus laevis
Source: Gene Ontology annotations
Aspect: biological process
Evidence codes: ISS sequence or structural similarity

Genes annotated directly (1):
- csnk2a1.S (casein kinase 2, alpha 1 polypeptide S homeolog): acts upstream of or within, ISS

GO term: positive regulation of aggrephagy
Any process that activates or increases the frequency, rate or extent of aggrephagy.
Identifier: GO:1905337
Synonyms: up regulation of aggrephagy; up-regulation of aggrephagy; upregulation of aggrephagy
Parent terms: is a positive regulation of macroautophagy; is a regulation of aggrephagy
Regulates: positively regulates aggrephagy
